# dilated cardiomyopathy 1O

Organism: Homo sapiens
Source: GenCC gene-disease validity submissions

Genes (1):
- ABCC9 (ATP binding cassette subfamily C member 9): moderate (autosomal dominant, Ambry Genetics); limited (autosomal dominant, ClinGen) PMID:15034580 PMID:24648545; limited (autosomal dominant, Illumina) PMID:15034580 PMID:24503780; strong (autosomal dominant, Labcorp Genetics (formerly Invitae)) PMID:15034580 PMID:24439875

Identifier: MONDO:0012062
